Structure: lung (part 12 of 12)
Species: Mus musculus
Database: Alliance of Genome Resources curated wild-type expression
Identifier: EMAPA:16728
Parent terms: is a organ; part of respiratory system
Child terms with annotated genes: left lung (367); right lung (359); alveolar system (180); lobar bronchus (171); bronchiole (247); lung epithelium (694); lung mesenchyme (456); lung vascular element (201); lung connective tissue (14); lung parenchyma (38); lung rudiment (32); lung lobe (11)
Aspect: anatomical structure
Further genes annotated only to more specific terms: 311

Genes expressed here, continued:
- Tmem100: (TS28, knock-in reporter) PMID:24194600
- Tmem106b: (TS28, knock-in reporter) PMID:24194600
- Tmem116: (TS22, RT-PCR) PMID:34789718; (TS26, RT-PCR) PMID:34789718; 10 more
- Tmem119: (TS28, knock-in reporter) PMID:24194600; (TS28, northern) PMID:20025746; 1 more
- Tmem129: (TS28, knock-in reporter) PMID:24194600
- Tmem131l: (TS22, RNA in situ) PMID:14681479; (TS22, RNA in situ) PMID:17953485
- Tmem14a: (TS28, knock-in reporter) PMID:24194600
- Tmem14c: (TS28, RT-PCR) PMID:25157825; (TS28, northern) PMID:25157825
- Tmem161b: (TS28, knock-in reporter) PMID:24194600
- Tmem176a: (TS23, RNA in situ) PMID:21267068
- Tmem176b: (TS22, RNA in situ) PMID:14681479; (TS28, northern) PMID:16814752; 1 more
- Tmem184a: (TS21, RT-PCR) PMID:17616727; (TS28, RT-PCR) PMID:17616727
- Tmem184b: (TS28, knock-in reporter) PMID:24194600
- Tmem208 (transmembrane protein 208): (TS28, RT-PCR) PMID:15537664
- Tmem222: (TS28, knock-in reporter) PMID:24194600
- Tmem248: (TS28, knock-in reporter) PMID:24194600
- Tmem254: (TS23, RNA in situ) PMID:21267068
- Tmem258: (TS28, RT-PCR) PMID:15967598
- Tmem26: (TS28, RT-PCR) PMID:21980401
- Tmem50b: (TS28, western) PMID:18541381; (TS22, RNA in situ) PMID:14681479; 2 more
- Tmem51: (TS28, knock-in reporter) PMID:24194600
- Tmem54: (TS22, RNA in situ) PMID:14681479
- Tmem59l: (TS24, RNA in situ) PMID:15226823
- Tmem61: (TS28, RT-PCR) PMID:29716997
- Tmem70: (TS23, RNA in situ) PMID:21267068
- Tmlhe (trimethyllysine hydroxylase, epsilon): (TS20, RNA in situ) PMID:17408883
- Tmod1: (TS28, knock-in reporter) PMID:25721257
- Tmod2: (TS28, knock-in reporter) PMID:24194600
- Tmod3: (TS22, RNA in situ) PMID:14681479
- Tmod4 (tropomodulin 4): (TS23, RNA in situ) PMID:21267068
- Tmpo: (TS20, RNA in situ) PMID:28705898; (TS22, RNA in situ) PMID:14681479; 2 more
- Tmprss13: (TS28, RT-PCR); (TS28, knock-in reporter)
- Tmprss15: (TS22, RNA in situ) PMID:12466854
- Tmprss2: (TS28, RT-PCR) PMID:12466854; (TS28, RT-PCR) PMID:20152175; 3 more
- Tmprss3 (transmembrane protease, serine 3): (TS22, RNA in situ) PMID:12466854
- Tmprss6: (TS28, RT-PCR) PMID:12744720
- Tmsb10: (TS28, RT-PCR) PMID:19233202
- Tmsb15a: (TS28, RT-PCR) PMID:19233202
- Tmsb15b1: (TS28, RT-PCR) PMID:19233202
- Tmsb15b2: (TS28, RT-PCR) PMID:19233202
- Tmsb15l: (TS28, RT-PCR) PMID:19233202
- Tmsb4x: (TS28, RT-PCR) PMID:19233202
- Tmtc3: (TS22, RT-PCR) PMID:21956870; (TS24, RT-PCR) PMID:21956870; 4 more
- Tmtc4: (TS28, knock-in reporter) PMID:24194600
- Tmub2: (TS28, knock-in reporter) PMID:24194600
- Tmx2: (TS23, RNA in situ) PMID:21267068; (TS28, knock-in reporter) PMID:24194600
- Tnc: (TS28, knock-in reporter) PMID:1383086; (TS17, RT-PCR) PMID:19998061; 10 more
- Tnf: (TS21, western) PMID:7873786; (TS22, RT-PCR) PMID:10077625; 2 more
- Tnfrsf11b: (TS28, northern) PMID:9108485
- Tnfrsf12a: (TS27, northern) PMID:10551889; (TS28, northern) PMID:10551889
- Tnfrsf13c: (TS28, northern) PMID:11509692
- Tnfrsf18: (TS28, RT-PCR) PMID:16155000
- Tnfrsf19: (TS23, RNA in situ) PMID:21267068; (TS28, northern) PMID:10764796
- Tnfrsf1a (tumor necrosis factor receptor superfamily, member 1a): (TS28, knock-in reporter) PMID:24194600; (TS22, RT-PCR) PMID:10077625
- Tnfrsf1b: (TS22, RT-PCR) PMID:10077625
- Tnfrsf22: (TS20, RT-PCR) PMID:12102730; (TS22, RT-PCR) PMID:12102730; 1 more
- Tnfrsf23: (TS28, northern) PMID:12102730; (TS22, RT-PCR) PMID:12102730; 2 more
- Tnfrsf26: (TS28, northern) PMID:12466268
- Tnfrsf8: (TS28, RT-PCR)
- Tnip1: (TS28, knock-in reporter) PMID:24194600
- Tnk1: (TS28, knock-in reporter) PMID:24194600
- Tnk2: (TS28, northern) PMID:16052498; (TS28, western) PMID:16052498
- Tnks2: (TS28, knock-in reporter) PMID:24194600
- Tnmd: (TS27, northern) PMID:11357195; (TS25, RNA in situ) PMID:11357195; 1 more
- Tnnc1: (TS22, RNA in situ) PMID:30728831
- Tnni2: (TS28, knock-in reporter) PMID:24194600
- Tnni3 (troponin I, cardiac 3): (TS22, RNA in situ) PMID:14681479
- Tnrc6a: (TS22, RNA in situ) PMID:14681479; (TS27, RT-PCR) PMID:28811219
- Tnrc6b: (TS27, RT-PCR) PMID:28811219
- Tnrc6c: (TS25, RT-PCR) PMID:28811219; (TS26, RT-PCR) PMID:28811219; 1 more
- Tns1 (tensin 1): (TS28, western) PMID:9087448; (TS16, RNA in situ) PMID:9087448; 1 more
- Tnxb: (TS28, knock-in reporter) PMID:24194600
- Tob2: (TS28, northern) PMID:10940559
- Toe1 (target of EGR1, member 1 (nuclear)): (TS28, knock-in reporter) PMID:24194600
- Tom1l1: (TS23, RNA in situ) PMID:21267068
- Tomm6: (TS28, knock-in reporter) PMID:24194600
- Tomm70a: (TS22, RNA in situ) PMID:14681479
- Top2a: (TS22, RNA in situ) PMID:14681479
- Top3a: (TS28, knock-in reporter) PMID:24194600
- Tor1a: (TS27, western) PMID:16364897
- Tor1aip1: (TS28, knock-in reporter) PMID:24194600
- Tox: (TS23, RNA in situ) PMID:21267068
- Tox4: (TS28, knock-in reporter) PMID:24194600
- Tpbg: (TS24, immunohistochemistry) PMID:15977177; (TS22, immunohistochemistry) PMID:15977177; 1 more
- Tpcn1: (TS28, knock-in reporter) PMID:24194600; (TS28, RT-PCR) PMID:19557428; 1 more
- Tpcn2: (TS28, RT-PCR) PMID:19557428; (TS28, knock-in reporter) PMID:24194600; 1 more
- Tpgs2: (TS28, knock-in reporter) PMID:24194600
- Tpi1 (triosephosphate isomerase 1): (TS28, northern) PMID:2891503; (TS22, RNA in situ) PMID:14681479; 1 more
- Tpk1 (thiamine pyrophosphokinase): (TS28, northern) PMID:10567383
- Tpm1: (TS23, RNA in situ) PMID:21267068
- Tpp1 (tripeptidyl peptidase I): (TS28, RT-PCR)
- Tppp: (TS28, knock-in reporter) PMID:24194600
- Tppp3: (TS28, RT-PCR) PMID:15537664; (TS26, RT-PCR) PMID:27914912
- Tprg1: (TS28, RT-PCR) PMID:18256694
- Tprg1l: (TS28, RT-PCR) PMID:18256694
- Tprn: (TS28, knock-in reporter) PMID:24194600
- Tpsab1: (TS28, RT-PCR); (TS28, RT-PCR) PMID:14583634
- Tpsb2: (TS28, RT-PCR) PMID:14583634
- Trabd2b: (TS28, northern) PMID:25354456
- Trac: (TS28, RT-PCR)
- Tradd: (TS28, RT-PCR) PMID:15537664
- Traf3 (TNF receptor-associated factor 3): (TS28, northern) PMID:8660894
- Traf4: (TS22, RNA in situ) PMID:14681479
- Traf7: (TS23, immunohistochemistry) PMID:40650197
- Traip: (TS24, RNA in situ) PMID:15226823
- Trak1: (TS28, western) PMID:23395375
- Trak2: (TS28, western) PMID:23395375
- Trappc10: (TS28, RT-PCR) PMID:12466854; (TS22, RNA in situ) PMID:14681479
- Trappc2: (TS28, knock-in reporter) PMID:24194600
- Trarg1: (TS28, RT-PCR) PMID:17689857
- Trbv14: (TS28, RT-PCR)
- Trdmt1: (TS28, RNase protection) PMID:9425235
- Treh: (TS22, RNA in situ) PMID:14681479
- Trerf1: (TS23, RNA in situ) PMID:12556907; (TS28, northern) PMID:12556907
- Trhr: (TS22, RNA in situ) PMID:14681479
- Trib3: (TS28, RT-PCR) PMID:31202927
- Trim11: (TS28, northern) PMID:18275850
- Trim25: (TS23, RNA in situ) PMID:21267068; (TS22, RNA in situ) PMID:14681479
- Trim27: (TS28, RT-PCR) PMID:22556269
- Trim28 (tripartite motif-containing 28): (TS28, northern) PMID:8986806
- Trim35: (TS24, RNA in situ) PMID:15226823
- Trim39: (TS28, knock-in reporter) PMID:24194600
- Trim54: (TS28, northern) PMID:10953002
- Trip13: (TS22, RNA in situ) PMID:14681479; (TS28, RT-PCR) PMID:17696610; 2 more
- Trip4: (TS25, RNA in situ) PMID:26924529
- Trip6: (TS24, RNA in situ) PMID:10826496; (TS28, northern) PMID:10826496
- Triqk: (TS28, RT-PCR) PMID:18828657
- Trit1: (TS28, knock-in reporter) PMID:24194600; (TS22, RNA in situ) PMID:14681479
- Trmt10c: (TS23, RNA in situ) PMID:21267068
- Trmt112: (TS23, RT-PCR) PMID:22685353; (TS20, RT-PCR) PMID:22685353; 2 more
- Trmt1l: (TS24, knock-in reporter) PMID:17198746; (TS28, RT-PCR) PMID:17198746; 1 more
- Trmt2a: (TS28, RT-PCR) PMID:14614146
- Trp53: (TS22, RNA in situ) PMID:1821855; (TS28, RT-PCR); 2 more
- Trp53bp1: (TS28, immunohistochemistry) PMID:26303202
- Trp53bp2 (transformation related protein 53 binding protein 2): (TS22, RNA in situ) PMID:14681479
- Trp53inp1: (TS22, RNA in situ) PMID:14681479
- Trp63: (TS26, RT-PCR) PMID:25912685; (TS27, RT-PCR) PMID:25912685; 2 more
- Trpc5: (TS28, knock-in reporter) PMID:24194600
- Trpc6: (TS28, knock-in reporter) PMID:24194600
- Trpm2: (TS22, RNA in situ) PMID:12466854; (TS28, RT-PCR) PMID:12466854
- Trpm5: (TS27, RT-PCR) PMID:10915772
- Trpm7: (TS28, knock-in reporter) PMID:24194600
- Trpt1 (tRNA phosphotransferase 1): (TS28, northern) PMID:12051830
- Trpv4 (transient receptor potential cation channel, subfamily V, member 4): (TS26, western) PMID:26006045; (TS25, western) PMID:26006045; 4 more
- Try4: (TS28, knock-in reporter) PMID:24194600
- Tsc2: (TS26, western) PMID:20665729; (TS26, northern) PMID:8777431; 2 more
- Tsc22d1 (TSC22 domain family, member 1): (TS22, RNA in situ) PMID:14681479; (TS21, RNA in situ) PMID:10473130
- Tsg101: (TS28, RT-PCR)
- Tsnaxip1: (TS28, RT-PCR) PMID:15537664
- Tspan11 (tetraspanin 11): (TS28, knock-in reporter) PMID:24194600
- Tspan18: (TS28, knock-in reporter) PMID:24194600
- Tspan3 (tetraspanin 3): (TS28, northern) PMID:12051830
- Tspan32 (tetraspanin 32): (TS27, RT-PCR) PMID:10915772
- Tspan4: (TS23, RNA in situ) PMID:21267068
- Tspan8: (TS22, RNA in situ) PMID:30728831
- Tspo: (TS28, RT-PCR) PMID:14630713
- Tspoap1: (TS26, RT-PCR) PMID:26327117
- Tspyl1: (TS28, northern) PMID:9730615
- Tspyl2: (TS20, immunohistochemistry) PMID:12619135; (TS24, immunohistochemistry) PMID:12619135; 3 more
- Tssc4: (TS27, RT-PCR) PMID:10915772
- Tst: (TS22, RNA in situ) PMID:14681479; (TS28, knock-in reporter) PMID:24194600
- Ttc3: (TS22, RNA in situ) PMID:14681479; (TS22, RNA in situ) PMID:10473140; 5 more
- Ttc36: (TS28, RT-PCR) PMID:27826126
- Ttc8: (TS28, RT-PCR) PMID:25776555
- Ttc9 (tetratricopeptide repeat domain 9): (TS26, western) PMID:22917536; (TS28, western) PMID:22917536
- Ttk: (TS23, RNA in situ) PMID:28705898; (TS20, RNA in situ) PMID:28705898
- Ttn: (TS28, RT-PCR) PMID:32900999
- Ttpa: (TS28, RT-PCR) PMID:15939374; (TS28, RNase protection) PMID:10553000
- Tuba1a (tubulin, alpha 1A): (TS24, RT-PCR) PMID:25723738; (TS28, RT-PCR) PMID:25723738; 11 more
- Tuba1b: (TS27, northern) PMID:3839797; (TS28, northern) PMID:3839797
- Tuba3a: (TS28, RT-PCR) PMID:34326397
- Tuba3b: (TS28, RT-PCR) PMID:34326397
- Tuba4a: (TS24, RT-PCR) PMID:31242448; (TS25, RT-PCR) PMID:31242448; 1 more
- Tuba8: (TS28, RT-PCR) PMID:20466094
- Tubb2a: (TS27, northern) PMID:3839797; (TS28, RT-PCR); 1 more
- Tubb2b: (TS28, RT-PCR) PMID:26105993; (TS28, RT-PCR) PMID:20466094
- Tubb3: (TS28, RT-PCR) PMID:20466094; (TS20, immunohistochemistry) PMID:29192291
- Tubb4a (tubulin, beta 4A class IVA): (TS28, RT-PCR); (TS28, RT-PCR) PMID:18603407; 1 more
- Tubb5: (TS28, northern) PMID:3839797; (TS27, northern) PMID:3839797; 2 more
- Tubg1 (tubulin, gamma 1): (TS22, immunohistochemistry) PMID:26035863
- Tubg2: (TS22, immunohistochemistry) PMID:26035863
- Tulp3: (TS28, knock-in reporter) PMID:24194600
- Tusc3: (TS22, RNA in situ) PMID:14681479
- Tvp23b (trans-golgi network vesicle protein 23B): (TS23, RNA in situ) PMID:21267068
- Twf1: (TS22, RNA in situ) PMID:14681479
- Twf2: (TS22, RNA in situ) PMID:14681479
- Twist1: (TS28, RT-PCR) PMID:7547472; (TS20, RT-PCR) PMID:23836893
- Twist2: (TS28, knock-in reporter) PMID:24194600
- Twsg1: (TS28, northern) PMID:12665593; (TS28, northern) PMID:11420619; 1 more
- Txndc12: (TS22, RNA in situ) PMID:14681479
- Txndc5: (TS28, knock-in reporter) PMID:24194600
- Txnip: (TS28, knock-in reporter) PMID:24194600; (TS22, RNA in situ) PMID:14681479
- Txnrd1: (TS22, RNA in situ) PMID:14681479; (TS23, RNA in situ) PMID:21267068
- Txnrd2 (thioredoxin reductase 2): (TS28, RT-PCR) PMID:14614146; (TS22, RNA in situ) PMID:14681479
- Tyms: (TS20, knock-in reporter) PMID:24194600; (TS22, RNA in situ) PMID:14681479; 1 more
- Tyro3: (TS22, RNase protection) PMID:7857657; (TS28, northern) PMID:8346215; 1 more
- Tyw1: (TS28, knock-in reporter) PMID:24194600
- U2af1: (TS28, RT-PCR) PMID:12466854
- Uaca: (TS28, northern) PMID:12761289
- Uba1: (TS27, RT-PCR) PMID:12023983
- Ubash3a: (TS22, RNA in situ) PMID:12466854
- Ubb: (TS28, RT-PCR) PMID:15265030
- Ube2a: (TS28, knock-in reporter) PMID:24194600
- Ube2b: (TS28, knock-in reporter) PMID:24194600
- Ube2c: (TS28, knock-in reporter) PMID:24194600
- Ube2e1: (TS22, RNA in situ) PMID:22783725; (TS24, RNA in situ) PMID:22783725; 2 more
- Ube2g1: (TS28, knock-in reporter) PMID:24194600
- Ube2g2: (TS28, RT-PCR) PMID:12466854; (TS22, RNA in situ) PMID:14681479
- Ube2h: (TS28, RT-PCR)
- Ube2j1: (TS28, knock-in reporter) PMID:24194600
- Ube2k: (TS22, RNA in situ) PMID:14681479
- Ube2l3 (ubiquitin-conjugating enzyme E2L 3): (TS28, northern) PMID:8901595
- Ube2m: (TS28, knock-in reporter) PMID:24194600
- Ube2o: (TS28, knock-in reporter) PMID:24194600
- Ube2q1: (TS28, RT-PCR) PMID:23108111
- Ube3b (ubiquitin protein ligase E3B): (TS22, RNA in situ) PMID:14681479
- Ube3c: (TS28, knock-in reporter) PMID:24194600; (TS22, RNA in situ) PMID:14681479; 1 more
- Ube4b: (TS22, RNA in situ) PMID:14681479; (TS28, western) PMID:22174917
- Ubqln4: (TS28, northern) PMID:20940304; (TS28, northern) PMID:11162551; 1 more
- Ubr1: (TS28, northern) PMID:9653112
- Ubr4: (TS22, RNA in situ) PMID:14681479
- Ubxn2a: (TS28, knock-in reporter) PMID:24194600
- Ubxn8: (TS28, northern) PMID:9931425
- Uchl1: (TS22, RNA in situ) PMID:14681479; (TS28, RT-PCR)
- Uchl3: (TS28, northern) PMID:10713173; (TS28, northern) PMID:11829485
- Uchl5: (TS23, RNA in situ) PMID:21267068
- Uck1: (TS22, RNA in situ) PMID:14681479
- Uck2: (TS22, RNA in situ) PMID:14681479
- Ucp2: (TS25, northern) PMID:9559644; (TS28, northern) PMID:9666083; 1 more
- Ufd1: (TS19, RNA in situ) PMID:9063746; (TS28, RT-PCR) PMID:14614146
- Ugdh: (TS22, RNA in situ) PMID:14681479
- Ugp2 (UDP-glucose pyrophosphorylase 2): (TS22, RNA in situ) PMID:14681479
- Ugt1a10: (TS23, RNA in situ) PMID:21267068
- Ugt1a6a: (TS22, RNA in situ) PMID:14681479
- Ugt1a6b: (TS22, RNA in situ) PMID:14681479
- Ugt2b34: (TS22, RNA in situ) PMID:14681479
- Uhrf1 (ubiquitin-like, containing PHD and RING finger domains, 1): (TS23, RNA in situ) PMID:21267068
- Unc119b: (TS28, knock-in reporter) PMID:24194600
- Unc13b: (TS28, knock-in reporter) PMID:24194600
- Unc45b: (TS28, RT-PCR) PMID:12383505
- Unc5a: (TS20, RNA in situ) PMID:12351186
- Unc5b: (TS22, RT-PCR) PMID:12799072; (TS20, RT-PCR) PMID:12799072; 7 more
- Unc93b1: (TS28, RT-PCR) PMID:34589086
- Uncx: (TS28, northern) PMID:8855241; (TS22, RNA in situ) PMID:14681479
- Ung (uracil DNA glycosylase): (TS28, northern) PMID:10871356; (TS23, RNA in situ) PMID:21267068
- Uox: (TS22, RNA in situ) PMID:14681479
- Upf2: (TS28, western) PMID:27149259
- Upk1a (uroplakin 1A): (TS23, RNA in situ) PMID:21267068
- Upk3a: (TS26, RT-PCR) PMID:31631837
- Uqcr10: (TS22, RNA in situ) PMID:14681479
- Uqcr11: (TS22, RNA in situ) PMID:14681479
- Uqcrb: (TS22, RNA in situ) PMID:14681479; (TS23, RNA in situ) PMID:21267068
- Uqcrc1 (ubiquinol-cytochrome c reductase core protein 1): (TS22, RNA in situ) PMID:14681479
- Uqcrc2: (TS22, RNA in situ) PMID:14681479
- Uqcrh: (TS22, RNA in situ) PMID:14681479
- Uqcrq: (TS22, RNA in situ) PMID:14681479; (TS28, RT-PCR) PMID:16901643
- Urb1: (TS22, RNA in situ) PMID:12466854; (TS28, RT-PCR) PMID:12466854
- Uri1: (TS28, northern) PMID:9878255; (TS23, immunohistochemistry) PMID:9878255
- Urod: (TS22, RNA in situ) PMID:14681479
- Uros: (TS22, RNA in situ) PMID:14681479
- Ushbp1: (TS28, RT-PCR) PMID:22016184
- Usp10: (TS28, RT-PCR)
- Usp14: (TS28, knock-in reporter) PMID:24194600
- Usp16: (TS22, RNA in situ) PMID:14681479; (TS28, RT-PCR) PMID:35640597; 1 more
- Usp18 (ubiquitin specific peptidase 18): (TS23, RNA in situ) PMID:21267068
- Usp2 (ubiquitin specific peptidase 2): (TS28, knock-in reporter) PMID:24194600; (TS28, northern) PMID:14686789; 1 more
- Usp22 (ubiquitin specific peptidase 22): (TS28, northern) PMID:16378762
- Usp25: (TS28, RT-PCR) PMID:12466854; (TS28, northern) PMID:10644437
- Usp3: (TS28, knock-in reporter) PMID:24194600
- Usp38: (TS28, knock-in reporter) PMID:24194600
- Usp40: (TS28, RT-PCR) PMID:28148530
- Usp42: (TS28, northern) PMID:16904385
- Usp48: (TS26, immunohistochemistry) PMID:25575566
- Usp8 (ubiquitin specific peptidase 8): (TS28, western) PMID:11500497; (TS28, northern) PMID:11500497
- Usp9x: (TS27, RT-PCR) PMID:12023983
- Usp9y: (TS27, RT-PCR) PMID:12023983
- Utrn: (TS20, RNA in situ) PMID:8589441; (TS28, RT-PCR); 1 more
- Uts2: (TS28, knock-in reporter) PMID:24194600
- Uty: (TS27, RT-PCR) PMID:12023983; (TS19, RT-PCR) PMID:8944031
- Vamp2: (TS22, RNA in situ) PMID:14681479
- Vamp7: (TS28, northern) PMID:10564831
- Vamp8: (TS28, knock-in reporter) PMID:24194600
- Vangl1 (VANGL planar cell polarity 1): (TS26, western) PMID:39417621
- Vangl2: (TS17, immunohistochemistry) PMID:16962386; (TS28, northern) PMID:11431695
- Vars1 (valyl-tRNA synthetase 1): (TS22, RNA in situ) PMID:14681479
- Vars2: (TS22, RNA in situ) PMID:14681479
- Vasp: (TS28, western) PMID:10069337
- Vav1: (TS28, northern) PMID:8710375
- Vav2: (TS28, northern) PMID:8710375; (TS28, RT-PCR)
- Vax2: (TS28, RT-PCR) PMID:15703187
- Vbp1 (von Hippel-Lindau binding protein 1): (TS28, northern) PMID:9931330; (TS28, RNA in situ) PMID:9931330; 1 more
- Vcam1: (TS23, RNA in situ) PMID:8522070; (TS28, RT-PCR) PMID:24562769
- Vcan: (TS20, RT-PCR) PMID:26385570; (TS20, RT-PCR) PMID:19998061; 13 more
- Vcl: (TS28, western) PMID:12133899; (TS28, RT-PCR)
- Vcp: (TS28, RT-PCR) PMID:30476006; (TS28, western) PMID:30476006
- Vdac1: (TS28, western) PMID:19646951
- Vdac2: (TS22, RNA in situ) PMID:14681479
- Vdr: (TS22, RNA in situ) PMID:14681479
- Vegfa: (TS26, RT-PCR) PMID:18358466; (TS26, RT-PCR) PMID:10706142; 42 more
- Vegfb: (TS20, RNA in situ) PMID:10340753; (TS28, northern) PMID:8637916; 1 more
- Vegfc: (TS27, RT-PCR) PMID:19710174; (TS28, northern) PMID:9012504; 1 more
- Vegfd: (TS22, RNA in situ) PMID:10208880; (TS23, northern) PMID:15743836; 3 more
- Veph1: (TS28, RT-PCR) PMID:15388229
- Vezf1: (TS28, northern) PMID:9986727
- Vezt: (TS28, knock-in reporter) PMID:24194600
- Vgll4: (TS23, RNA in situ) PMID:21267068
- Vhl: (TS21, RNA in situ) PMID:8521303; (TS24, RNA in situ) PMID:8521303
- Vill: (TS23, RNA in situ) PMID:21267068
- Vim: (TS26, northern) PMID:9415485; (TS22, northern) PMID:9415485; 15 more
- Vip: (TS22, RNA in situ) PMID:14681479
- Vipr2: (TS22, RNA in situ) PMID:14681479
- Vldlr: (TS28, northern) PMID:8013374; (TS28, RT-PCR) PMID:31202927; 1 more
- Vma21: (TS28, western) PMID:37756622; (TS28, RT-PCR) PMID:37756622
- Vma22: (TS28, northern) PMID:16378758; (TS28, RT-PCR) PMID:16378758
- Vmp1: (TS28, western) PMID:42284404
- Vnn1: (TS22, RNA in situ) PMID:14681479
- Vopp1: (TS28, knock-in reporter) PMID:24194600
- Vps13b (vacuolar protein sorting 13B): (TS28, RT-PCR) PMID:37573958
- Vps25: (TS28, knock-in reporter) PMID:24194600
- Vps26a: (TS28, northern) PMID:1638986
- Vps26c: (TS28, RT-PCR) PMID:12466854; (TS28, northern) PMID:9399594; 2 more
- Vps35: (TS28, RT-PCR)
- Vps39 (VPS39 HOPS complex subunit): (TS28, northern) PMID:20961651; (TS28, knock-in reporter) PMID:24194600
- Vrk2: (TS28, RT-PCR) PMID:12417526
- Vsir: (TS28, northern) PMID:21768399
- Vsx1: (TS27, RT-PCR) PMID:11731243; (TS22, RT-PCR) PMID:11731243
- Vtcn1: (TS28, RT-PCR) PMID:12920180
- Vti1a: (TS28, knock-in reporter) PMID:24194600
- Vtn: (TS26, immunohistochemistry) PMID:19760599; (TS22, immunohistochemistry) PMID:19760599
- Vwa1: (TS28, knock-in reporter) PMID:24194600
- Vwa2: (TS27, RT-PCR) PMID:14506275; (TS28, RT-PCR) PMID:14506275
- Vwa8: (TS28, RT-PCR) PMID:29660410
- Vwc2: (TS28, RT-PCR) PMID:19852960; (TS28, RT-PCR) PMID:17400546
- Vwc2l: (TS28, RT-PCR) PMID:19852960
- Vwf: (TS28, RNA in situ) PMID:16956626; (TS28, RT-PCR) PMID:16956626
- Wapl: (TS22, RNA in situ) PMID:14681479
- Wars1: (TS28, knock-in reporter) PMID:24194600; (TS22, RNA in situ) PMID:14681479
- Wars2: (TS22, RNA in situ) PMID:14681479
- Wasf1: (TS20, knock-in reporter) PMID:12716942; (TS23, knock-in reporter) PMID:12716942
- Wasf2: (TS28, RT-PCR) PMID:12856283
- Washc1: (TS28, western) PMID:23974797; (TS28, northern) PMID:11701968
- Washc3: (TS28, knock-in reporter) PMID:24194600
- Wdpcp: (TS28, RT-PCR) PMID:34225660
- Wdr12: (TS28, knock-in reporter) PMID:24194600
- Wdr19: (TS25, RT-PCR) PMID:32317081; (TS28, northern) PMID:12906858; 1 more
- Wdr24: (TS28, knock-in reporter) PMID:24194600
- Wdr31 (WD repeat domain 31): (TS23, RNA in situ) PMID:21267068
- Wdr4: (TS28, RT-PCR) PMID:10950928; (TS28, RT-PCR) PMID:12466854
- Wdr45 (WD repeat domain 45): (TS23, RNA in situ) PMID:21267068; (TS28, western) PMID:34799629
- Wdr47: (TS26, western) PMID:32320668; (TS28, western) PMID:32320668
- Wdr5: (TS28, northern) PMID:11551928
- Wdr83: (TS28, immunohistochemistry) PMID:37509073
- Wee1: (TS23, RNA in situ) PMID:21267068
- Wfdc17: (TS28, RT-PCR) PMID:31202927
- Wfdc2: (TS24, RNA in situ) PMID:30596133; (TS28, RNA in situ) PMID:30596133; 2 more
- Wfdc3: (TS26, RT-PCR) PMID:27914912
- Wfikkn1: (TS28, RT-PCR) PMID:31960486
- Wfikkn2: (TS28, RT-PCR) PMID:12595574
- Wfs1: (TS23, RNA in situ) PMID:21267068
- Whamm: (TS28, knock-in reporter) PMID:24194600
- Whrn: (TS17, RNA in situ) PMID:16434480; (TS20, RNA in situ) PMID:16434480
- Wif1: (TS22, RNA in situ) PMID:14681479; (TS20, RNA in situ) PMID:28705898; 2 more
- Wls: (TS22, RNA in situ) PMID:20549736; (TS21, RNA in situ) PMID:20549736
- Wnk1: (TS27, RNA in situ) PMID:23451271; (TS22, RNA in situ) PMID:14681479; 1 more
- Wnt10a: (TS28, northern) PMID:8875992
- Wnt10b: (TS22, RNA in situ) PMID:14681479; (TS28, northern) PMID:8875992; 2 more
- Wnt11 (WNT family member 11): (TS20, RNA in situ) PMID:28705898; (TS28, RT-PCR); 5 more
- Wnt2: (TS20, RT-PCR) PMID:28827394; (TS20, RT-PCR) PMID:23836893; 21 more
- Wnt2b: (TS22, RNA in situ) PMID:14681479; (TS22, RNA in situ) PMID:17953485; 7 more
- Wnt3 (WNT family member 3): (TS28, RT-PCR); (TS23, RT-PCR) PMID:19233133
- Wnt3a (WNT family member 3A): (TS28, RT-PCR); (TS28, northern) PMID:2001840
- Wnt4: (TS22, RNA in situ) PMID:14681479; (TS26, RT-PCR) PMID:32001436; 3 more
- Wnt5a: (TS26, RNA in situ) PMID:34927678; (TS22, RT-PCR) PMID:23341776; 12 more
- Wnt5b: (TS28, northern) PMID:2279700; (TS28, RT-PCR)
- Wnt6: (TS23, RNA in situ) PMID:21267068; (TS22, RNA in situ) PMID:14681479; 1 more
- Wnt7a: (TS23, RNA in situ) PMID:21267068; (TS28, RT-PCR); 6 more
- Wnt7b: (TS22, RNA in situ) PMID:30728831; (TS22, RNA in situ) PMID:17953485; 14 more
- Wnt8a: (TS22, RNA in situ) PMID:14681479; (TS23, RNA in situ) PMID:21267068; 2 more
- Wnt9a (WNT family member 9A): (TS28, RT-PCR) PMID:11836627; (TS22, RNA in situ) PMID:14681479; 1 more
- Wnt9b: (TS22, RNA in situ) PMID:14681479; (TS28, RT-PCR) PMID:11786923; 2 more
- Wsb2: (TS28, knock-in reporter) PMID:24194600
- Wt1: (TS25, northern) PMID:1671709; (TS22, RNA in situ) PMID:14681479; 7 more
- Wtap: (TS28, RT-PCR) PMID:11001926
- Wtip: (TS22, RNA in situ) PMID:19785987
- Wwox: (TS28, immunohistochemistry) PMID:17360458; (TS28, western) PMID:17360458
- Xcr1: (TS28, RT-PCR)
- Xdh: (TS26, RT-PCR) PMID:27914912; (TS28, RT-PCR) PMID:27914912
- Xiap: (TS28, RT-PCR)
- Xirp2: (TS28, northern) PMID:16708114
- Xlr5c: (TS28, RT-PCR) PMID:8828036
- Xpnpep3: (TS28, knock-in reporter) PMID:24194600
- Xpo1 (exportin 1): (TS22, RNA in situ) PMID:14681479
- Xrcc1: (TS28, RT-PCR)
- Yap1: (TS27, western) PMID:25912685; (TS26, western) PMID:39417621; 2 more
- Yars1: (TS22, RNA in situ) PMID:14681479
- Yars2: (TS22, RNA in situ) PMID:14681479; (TS23, RNA in situ) PMID:21267068
- Ybey: (TS28, RT-PCR) PMID:12466854
- Ybx1: (TS21, immunohistochemistry) PMID:17082189; (TS28, western) PMID:16954378
- Ybx2: (TS28, northern) PMID:11566752
- Yes1: (TS28, northern) PMID:8570184
- Ylpm1: (TS28, knock-in reporter) PMID:24194600
- Yod1: (TS28, knock-in reporter) PMID:24194600
- Ypel3: (TS28, knock-in reporter) PMID:24194600
- Ywhab: (TS28, western) PMID:29118970
- Ywhae: (TS22, RNA in situ) PMID:14681479; (TS28, western) PMID:29118970
- Ywhag: (TS22, RNA in situ) PMID:14681479
- Ywhah: (TS28, RT-PCR); (TS22, RNA in situ) PMID:14681479
- Ywhaq: (TS17, RT-PCR) PMID:19998061; (TS28, RT-PCR); 2 more
- Ywhaz: (TS28, western) PMID:29118970; (TS27, immunohistochemistry) PMID:29118970; 1 more
- Yy1: (TS28, RT-PCR) PMID:19638226; (TS26, RT-PCR) PMID:19638226; 3 more
- Yy2: (TS27, RT-PCR) PMID:19638226; (TS28, RT-PCR) PMID:19638226; 4 more
- Zbed4: (TS28, knock-in reporter) PMID:24194600; (TS28, northern) PMID:21850176
- Zbtb16: (TS26, RT-PCR) PMID:7892256; (TS24, RT-PCR) PMID:7892256; 3 more
- Zbtb18: (TS22, RNA in situ) PMID:14681479
- Zbtb32: (TS28, knock-in reporter) PMID:24194600
- Zbtb35: (TS28, RT-PCR) PMID:12163020
- Zbtb4: (TS28, knock-in reporter) PMID:24194600
- Zbtb43 (zinc finger and BTB domain containing 43): (TS28, knock-in reporter) PMID:24194600
- Zbtb46: (TS28, knock-in reporter) PMID:24194600
- Zbtb7a (zinc finger and BTB domain containing 7a): (TS28, northern) PMID:9927193
- Zbtb7b: (TS23, RNA in situ) PMID:21267068
- Zc3h8: (TS28, northern) PMID:11318609
- Zcwpw1: (TS28, RT-PCR) PMID:31453335
- Zdbf2: (TS28, RT-PCR) PMID:24589776; (TS27, RT-PCR) PMID:24589776
- Zdbf2linc: (TS23, RT-PCR) PMID:23764515; (TS24, RT-PCR) PMID:26025256
- Zdhhc1: (TS28, RT-PCR) PMID:15537664
- Zdhhc23: (TS22, RNA in situ) PMID:30728831; (TS28, knock-in reporter) PMID:24194600
- Zdhhc8 (zinc finger, DHHC domain containing 8): (TS28, RT-PCR) PMID:14614146
- Zeb1: (TS25, western) PMID:27215389; (TS26, western) PMID:27215389; 3 more
- Zeb2 (zinc finger E-box binding homeobox 2): (TS28, northern) PMID:11448942; (TS28, northern) PMID:16957952; 8 more
- Zfand5: (TS22, RNA in situ) PMID:14681479
- Zfhx2: (TS28, northern) PMID:16257534
- Zfhx3: (TS28, RT-PCR) PMID:10873665
- Zfhx4: (TS28, RT-PCR) PMID:10873665
- Zfp1: (TS28, northern) PMID:2574853
- Zfp106: (TS22, RNA in situ) PMID:27418600; (TS20, RNA in situ) PMID:27418600; 4 more
- Zfp148: (TS28, RT-PCR) PMID:31455666
- Zfp157: (TS24, knock-in reporter) PMID:23315963
- Zfp184: (TS23, RNA in situ) PMID:21267068
- Zfp185 (zinc finger protein 185): (TS28, northern) PMID:8828036; (TS28, RT-PCR) PMID:8828036
- Zfp207: (TS28, knock-in reporter) PMID:24194600
- Zfp219: (TS28, RT-PCR) PMID:20940257
- Zfp24: (TS28, northern) PMID:10542327; (TS15, RNA in situ) PMID:18096443
- Zfp26: (TS28, northern) PMID:3143103
- Zfp27: (TS28, northern) PMID:3143103
- Zfp275: (TS28, RT-PCR) PMID:8828036
- Zfp276: (TS28, northern) PMID:10936049; (TS28, RT-PCR) PMID:10936049
- Zfp281: (TS23, RNA in situ) PMID:21267068; (TS28, RT-PCR) PMID:31455666
- Zfp346: (TS28, knock-in reporter) PMID:24194600
- Zfp354a: (TS28, RT-PCR)
- Zfp354c: (TS24, northern) PMID:10786630; (TS23, northern) PMID:12070276; 4 more
- Zfp36: (TS28, RT-PCR)
- Zfp365: (TS28, RT-PCR) PMID:16617106
- Zfp367: (TS28, RT-PCR) PMID:15344908
- Zfp36l1: (TS28, RT-PCR)
- Zfp36l2: (TS28, northern) PMID:19633199
- Zfp420: (TS28, knock-in reporter) PMID:24194600
- Zfp422: (TS28, northern) PMID:12952191; (TS28, northern) PMID:12489153; 3 more
- Zfp423: (TS22, RNA in situ) PMID:14681479; (TS22, RNA in situ) PMID:17953485; 1 more
- Zfp449: (TS28, RT-PCR) PMID:25546433
- Zfp469: (TS28, RT-PCR) PMID:29716997
- Zfp474: (TS26, RT-PCR) PMID:27914912
- Zfp503: (TS23, RNA in situ) PMID:25538248; (TS22, RNA in situ) PMID:14681479
- Zfp51: (TS28, northern) PMID:10384051
- Zfp512b: (TS23, RNA in situ) PMID:21267068
- Zfp516: (TS22, RNA in situ) PMID:14681479
- Zfp52: (TS25, RT-PCR) PMID:16971476; (TS21, RT-PCR) PMID:16971476
- Zfp521: (TS28, northern) PMID:19095088
- Zfp536: (TS23, RNA in situ) PMID:21267068
- Zfp54: (TS23, RNA in situ) PMID:21267068; (TS28, northern) PMID:10384051
- Zfp57: (TS28, northern) PMID:18854139
- Zfp60: (TS28, knock-in reporter) PMID:24194600
- Zfp62: (TS25, RT-PCR) PMID:16971476
- Zfp64: (TS28, RT-PCR) PMID:18430783
- Zfp655: (TS22, RNA in situ) PMID:14681479
- Zfp663: (TS23, RNA in situ) PMID:21267068
- Zfp689: (TS28, knock-in reporter) PMID:24194600
- Zfp7 (zinc finger protein 7): (TS23, RNA in situ) PMID:21267068
- Zfp768: (TS28, immunohistochemistry) PMID:40133474; (TS28, western) PMID:40133474
- Zfp788: (TS22, RNA in situ) PMID:14681479
- Zfp830: (TS28, northern) PMID:15988037
- Zfp90: (TS28, RT-PCR) PMID:7576184
- Zfp932: (TS28, RT-PCR) PMID:21177534
- Zfp961: (TS28, knock-in reporter) PMID:24194600
- Zfpm1: (TS28, northern) PMID:14614148
- Zfpm2: (TS23, RNA in situ) PMID:9927674; (TS28, northern) PMID:9927675; 1 more
- Zfx: (TS28, northern) PMID:1691708
- Zfy1: (TS20, RT-PCR) PMID:1968414
- Zfy2: (TS20, RT-PCR) PMID:1968414
- Zfyve21 (zinc finger, FYVE domain containing 21): (TS28, knock-in reporter) PMID:24194600
- Zfyve9: (TS28, western) PMID:25170969
- Zglp1: (TS28, RT-PCR) PMID:21123517; (TS28, northern) PMID:21123517
- Zgpat (zinc finger, CCCH-type with G patch domain): (TS23, RNA in situ) PMID:21267068
- Zhx3 (zinc fingers and homeoboxes 3): (TS28, knock-in reporter) PMID:24194600; (TS22, RNA in situ) PMID:14681479
- Zic3: (TS28, RNase protection) PMID:8557628
- Zim1: (TS27, RT-PCR) PMID:10196374
- Zkscan17: (TS28, northern) PMID:15169884
- Zmiz2: (TS17, RNA in situ) PMID:18053775; (TS28, knock-in reporter) PMID:24194600
- Zmym3: (TS28, RT-PCR) PMID:10662551; (TS28, northern) PMID:10662551
- Zmynd10: (TS26, RT-PCR) PMID:27914912
- Znrd2: (TS24, northern) PMID:10512749
- Zpbp2: (TS28, RT-PCR) PMID:29536159; (TS26, RT-PCR) PMID:29536159
- Zpr1: (TS28, northern) PMID:8650580
- Zrsr2: (TS28, RT-PCR)
- Zscan20: (TS23, RNA in situ) PMID:21267068
- Zscan21: (TS28, northern) PMID:1284028
- Zscan5b: (TS28, RT-PCR) PMID:31155506
- Zwilch: (TS28, knock-in reporter) PMID:24194600
- Zzef1: (TS28, knock-in reporter) PMID:24194600
